# kainate selective glutamate receptor complex

Organism: Sus scrofa
Source: Gene Ontology annotations
Aspect: cellular component
Evidence codes: IBA biological aspect of ancestor; IEA electronic annotation

An assembly of four or five subunits which form a structure with an extracellular N-terminus and a large loop that together form the ligand binding domain. The C-terminus is intracellular. The ionotropic glutamate receptor complex itself acts as a ligand gated ion channel; on binding glutamate, charged ions pass through a channel in the center of the receptor complex. Kainate receptors are multimeric assemblies of GluK1-3 (also called GluR5-7), GluK4 (KA1) and GluK5 (KA2) subunits.

Genes annotated directly (3):
- GRIK2 (glutamate ionotropic receptor kainate type subunit 2): part of, IBA; IEA
- GRIK3 (glutamate ionotropic receptor kainate type subunit 3): part of, IBA
- GRIK5 (glutamate ionotropic receptor kainate type subunit 5): part of, IBA; IEA

Identifier: GO:0032983
Parent terms: is a ionotropic glutamate receptor complex; is a potassium channel complex; is a sodium channel complex
